Organism: Canis lupus familiaris
Source: Gene Ontology annotations
Aspect: biological process
Evidence codes: IEA electronic annotation

Genes annotated directly (2):
- HEG1 (heart development protein with EGF like domains 1): involved in, IEA
- RASIP1 (Ras interacting protein 1): involved in, IEA

Further genes annotated to more specific terms (10):
A0A8I3Q5C3 SLC35F6 SLC25A4 SLC25A5 LOC478277 MPV17L SLC25A6 SLC25A31 ACAA2 HSF4

GO term: negative regulation of membrane permeability
Any process that stops, prevents or reduces the frequency, rate or extent of the passage or uptake of molecules by a membrane.
Identifier: GO:1905709
Parent terms: is a regulation of membrane permeability
Child terms with annotated genes: negative regulation of mitochondrial membrane permeability (10)
